# actin cytoskeleton (GO:0015629)

Organism: Danio rerio
Source: FishEnrichr library GO Cellular Component 2018
Set type: genes annotated to a Gene Ontology cellular component

Genes (130):
- si:ch211-106h4
- aif1l (allograft inflammatory factor 1 like)
- si:dkey-197j19
- rflnb (refilin B)
- synpo2la (synaptopodin 2-like a)
- pstpip2 (proline-serine-threonine phosphatase interacting protein 2)
- igfn1
- lmod3 (leiomodin 3 (fetal))
- myom3 (myomesin 3)
- myoz1b (myozenin 1b)
- parvab (parvin, alpha b)
- cap1 (cyclase associated actin cytoskeleton regulatory protein 1)
- parvaa (parvin, alpha a)
- ophn1 (oligophrenin 1)
- mybpha (myosin binding protein Ha)
- myom2b (myomesin 2b)
- zgc:158689 (zgc:158689)
- ppp1r9a (protein phosphatase 1, regulatory subunit 9A)
- mybpc2b (myosin binding protein Cb)
- gas7a (growth arrest specific 7a)
- tpm2 (tropomyosin 2 (beta))
- cap2 (cyclase associated actin cytoskeleton regulatory protein 2)
- gys2 (glycogen synthase 2)
- baiap2a (BAR/IMD domain containing adaptor protein 2a)
- alpk3a (alpha kinase 3a)
- myom1b (myomesin 1b)
- parvb (parvin, beta)
- si:ch73-199g24
- tpm3 (tropomyosin 3)
- mlpha (melanophilin a)
- lmod1b (leiomodin 1b (smooth muscle))
- pdlim7 (PDZ and LIM domain 7)
- ppp1r9ba (protein phosphatase 1, regulatory subunit 9Ba)
- llgl1 (LLGL scribble cell polarity complex component 1)
- myom1a (myomesin 1a (skelemin))
- mylka (myosin, light chain kinase a)
- tpm1 (tropomyosin 1 (alpha))
- tmod4 (tropomodulin 4 (muscle))
- ppp1r9bb (protein phosphatase 1, regulatory subunit 9Bb)
- capzb (capping actin protein of muscle Z-line subunit beta)
- tpma (alpha-tropomyosin)
- rflna (refilin A)
- dctn4 (dynactin 4)
- synpo2lb (synaptopodin 2-like b)
- msrb1a (methionine sulfoxide reductase B1a)
- lmod2b (leiomodin 2 (cardiac) b)
- macf1a (microtubule actin crosslinking factor 1a)
- pstpip1b (proline-serine-threonine phosphatase interacting protein 1b)
- antxr2a (ANTXR cell adhesion molecule 2a)
- pawr (PRKC, apoptosis, WT1, regulator)
- wasb (WASP actin nucleation promoting factor b)
- abracl (ABRA C-terminal like)
- tmod2 (tropomodulin 2)
- filip1b (filamin A interacting protein 1b)
- mylkb (myosin light chain kinase b)
- arhgap32a (Rho GTPase activating protein 32a)
- ttn.2 (titin, tandem duplicate 2)
- pstpip1a (proline-serine-threonine phosphatase interacting protein 1a)
- catip (ciliogenesis associated TTC17 interacting protein)
- myripb (myosin VIIA and Rab interacting protein b)
- obsl1b (obscurin like cytoskeletal adaptor 1b)
- waslb (WASP like actin nucleation promoting factor b)
- pls1 (plastin 1 (I isoform))
- lgsn (lengsin, lens protein with glutamine synthetase domain)
- cttnbp2nla (CTTNBP2 N-terminal like a)
- tpm4a (tropomyosin 4a)
- wipf2a (WAS/WASL interacting protein family, member 2a)
- pls3 (plastin 3 (T isoform))
- shroom3 (shroom family member 3)
- lcp1 (lymphocyte cytosolic protein 1 (L-plastin))
- myoz2b (myozenin 2b)
- actb1 (actin, beta 1)
- ablim1b (actin binding LIM protein 1b)
- wdr1 (WD repeat domain 1)
- llgl2 (LLGL scribble cell polarity complex component 2)
- baiap2l2b (BAR/IMD domain containing adaptor protein 2 like 2b)
- baiap2b (BAR/IMD domain containing adaptor protein 2b)
- clmnb (calmin b)
- mybpc2a (myosin binding protein Ca)
- synpo2b (synaptopodin 2b)
- hmcn2 (hemicentin 2)
- ablim3 (actin binding LIM protein family, member 3)
- cttnbp2nlb (CTTNBP2 N-terminal like b)
- lmod2a (leiomodin 2 (cardiac) a)
- myoz1a (myozenin 1a)
- wasla (WASP like actin nucleation promoting factor a)
- twf1b (twinfilin actin-binding protein 1b)
- mybpc3 (myosin binding protein C3)
- si:ch211-207i1
- obsl1a (obscurin like cytoskeletal adaptor 1a)
- mybphb (myosin binding protein Hb)
- filip1a (filamin A interacting protein 1a)
- ttc17 (tetratricopeptide repeat domain 17)
- baiap2l1a (BAR/IMD domain containing adaptor protein 2 like 1a)
- syne3 (spectrin repeat containing, nuclear envelope family member 3)
- myoz3a (myozenin 3a)
- baiap2l1b (BAR/IMD domain containing adaptor protein 2 like 1b)
- twf2 (twinfilin actin binding protein 2)
- wipf1b (WAS/WASL interacting protein family, member 1b)
- syne1b (spectrin repeat containing, nuclear envelope 1b)
- tagln2 (transgelin 2)
- baiap2l2a (BAR/IMD domain containing adaptor protein 2 like 2a)
- twf2b (twinfilin actin-binding protein 2b)
- shroom2b (shroom family member 2b)
- myom2a (myomesin 2a)
- samd14 (sterile alpha motif domain containing 14)
- shroom4 (shroom family member 4)
- mlphb (melanophilin b)
- LOC108190739
- wipf3 (WAS/WASL interacting protein family member 3)
- myoz2a (myozenin 2a)
- dmtn (dematin actin binding protein)
- mybpc1 (myosin binding protein C1)
- wasa (WASP actin nucleation promoting factor a)
- lmod1a (leiomodin 1a (smooth muscle))
- klhl17 (kelch like family member 17)
- dctn2 (dynactin subunit 2)
- dcdc2b (doublecortin domain containing 2B)
- shroom1 (shroom family member 1)
- tbx5a (T-box transcription factor 5a)
- shroom2a (shroom family member 2a)
- peak1 (pseudopodium-enriched atypical kinase 1)
- parvg (parvin, gamma)
- ablim2 (actin binding LIM protein family, member 2)
- wipf2b (WAS/WASL interacting protein family, member 2b)
- arhgap32b (Rho GTPase activating protein 32b)
- ablim1a (actin binding LIM protein 1a)
- tpm4b (tropomyosin 4b)
- wipf1a (WAS/WASL interacting protein family, member 1a)
- tmod1 (tropomodulin 1)
